pyridoxal 5'-phosphate biosynthetic process
Macaca mulatta, Gene Ontology annotations

The chemical reactions and pathways resulting in the formation of pyridoxal phosphate, pyridoxal phosphorylated at the hydroxymethyl group of C-5, the active form of vitamin B6.

Identifier: GO:0042823
Synonyms: active vitamin B6 biosynthesis; active vitamin B6 biosynthetic process; pyridoxal phosphate anabolism; pyridoxal phosphate biosynthesis; pyridoxal phosphate formation; pyridoxal phosphate synthesis
Parent terms: is a vitamin B6 biosynthetic process; is a pyridoxal 5'-phosphate metabolic process; is a aldehyde biosynthetic process; is a organophosphate biosynthetic process
Child terms with annotated genes: pyridoxal 5'-phosphate salvage (1)
Aspect: biological process
Evidence codes: IBA biological aspect of ancestor; IEA electronic annotation

Genes annotated directly (1):
- PNPO (pyridoxamine 5'-phosphate oxidase): involved in, IEA; IBA

Further genes annotated to more specific terms (1):
- PDXK (pyridoxal kinase)
